Gene set: FOXN1
Species: Mus musculus
Database: Enrichr library JASPAR PWM Mouse 2025
Set type: genes with a predicted binding motif of a transcription factor near the promoter
Resource: https://jaspar.elixir.no/

Genes (2483):
2900026A02Rik, Aasdhppt, Abat, Abca3, Abcb10, Abcb4, Abcb6, Abcb7, Abcc1, Abcc4, Abcc5, Dcc, Abcd3, Abcd4, Abce1, Abcg4, Abhd10, Abhd12, Abhd12b, Abhd17a, Abhd3, Abhd4, Abhd6, Abi1, Abi3,
Acaa1a, Acad10, Acadsb, Acan, Acly, Acot1, Acot11, Acot13, Acox3, Acsm5, Actn2, Ada, Adam17, Adam22, Adamts15, Adamts4, Adamts1, Adamtsl3, Adat1, Adck2, Adcy5, Adcy8, Adcy9, Add2, Adgrg2,
Adgrl1, Adi1, Adora2b, Adra1b, Adra2b, Adrb2, Afdn, Aftph, Aggf1, Ago3, Agpat2, Agpat3, Agpat5, Ak1, Akap8l, Akirin1, Akt3, Alad, Aldh3a2, Aldh3b2, Aldh5a1, Aldh6a1, Aldh7a1, Alg11, Alg12,
Alkbh3, Alpk3, Alyref, Amdhd1, Ammecr1, Anapc10, Angel2, Ank, Ankib1, Ankrd1, Ankrd10, Ankrd11, Ankrd17, Ankrd33b, Ankrd34a, Ankrd39, Ankrd44, Ankrd46, Anks1, Ano2, Anxa6, Aopep, Ap3b1, Ap3d1, Ap3m1,
Ap3s1, Ap4m1, Ap4s1, Ap5z1, Apba1, Apbb2, Apln, Aqp3, Aqp5, Arf4, Arfgap1, Arfgef2, Arfgef3, Arfip1, Arhgap20, Arhgap21, Arhgap27, Arhgap33, Arhgap8, Arhgef1, Arhgef10l, Arhgef11, Arhgef17, Arhgef39, Arhgef7,
Arid3b, Arih1, Ark2n, Arl10, Arl2, Arl4a, Arl4c, Arl6, Arl6ip6, Arln, Armc7, Armc8, Arpc1b, Arpc5l, ARPIN-AP3S2, Arrdc2, Artn, Asap3, Ascl2, Ash1l, Asic1, Asic4, Asphd2, Aspscr1, Aste1,
Astn2, Ate1, Atg10, Atg12, Atoh8, Atp10b, Atp11a, Atp11c, Atp1a4, Atp2c2, Atp5mc3, Atp5mf, ATP5MGL, Atp5pf, Atp6v1c1, Atp7b, Atp8b2, Atrip, Atrnl1, Atxn10, Atxn2l, Atxn7l3, Auh, Avpr1a, AW554918,
Azin2, B3galnt2, B3galt4, B3galt6, B3gnt9, B4gat1, B9d2, Bag5, Bbof1, Bbs1, Bbs5, Bcan, Bcl2a1a, Bcl2l1, Bcl2l12, Bcl3, Bcl7c, Bcs1l, Bdh1, Bhlhe40, Bicc1, Birc2, Birc5, Bloc1s3, Bmp4,
Bmp7, Bms1, Bnip3, Bnipl, Boc, Boll, Borcs8, Brcc3, Brd1, Brd4, Brd8, Brd9, Brf1, Brip1, Brms1l, Brwd1, Bud23, Bud31, C1d, C1galt1c1, C1qbp, C1ql2, C1qtnf5, C1s1, Ca2,
Ca6, Cabcoco1, Cabp4, Cacna1g, Cacna2d3, Cacng7, Cacng8, Cadm1, Cadps2, Calb2, Calcb, Calr, Camk2g, Camkmt, Camta2, Cand1, Capza1, Capzb, Card10, Carmil1, Carmil3, Cars1, Cartpt, Caskin1, Casp7,
Catspere1, Cc2d1b, Cc2d2b, Ccar1, Ccar2, Ccdc106, Ccdc137, Ccdc159, Ccdc171, Ccdc174, Ccdc177, Ccdc18, Ccdc182, Ccdc25, Ccdc6, Ccdc60, Ccdc71, Ccdc77, Ccdc82, Ccdc86, Ccdc88c, Ccdc92, Ccl19, CCL21, CCL23,
Ccm2l, Ccn5, Ccnb2, Ccni, Ccno, Ccnq, Ccnt2, Ccrl2, Cct2, Cct6b, Cct7, Cct8, Cd164, Cd46, Cd70, Cd72, Cdadc1, Cdan1, Cdc123, Cdc42, Cdc42bpa, Cdc42ep3, Cdc42se1, Cdc50a, Cdc5l,
Cdc7, Cdh4, Cdk12, Cdk5r1, Cdk7, Cdkl4, Cdkn1b, Cdx4, Ceacam16, Cebpa, Cebpb, Cebpz, Cenpb, Cenpq, Cenpw, Cep104, Cep120, Cep128, Cep15, Cep152, Cep164, Cep170, Cep290, Cep350, Cep57,
Cep76, Cep89, Cers6, CES2, Cetn2, Cfap20, Cfap36, Cfap418, Cfap54, Cfap65, Cfh, Chad, Chaf1b, Champ1, Chchd10, Chchd2l2, Chchd4, Chd6, Chga, Chi3l1, Chia1, Chordc1, Chrac1, Chrd, Chrna5,
Chrna6, Chst10, Chst2, Chst3, Chst8, Chsy3, Ciao1, Ciapin1, Ciart, Cib1, Cib4, Cilk1, Cisd2, Ckap4, Ckb, Clasp1, Clasrp, Clba1, Clcnka, Cldn15, Cldn25, CLDN34, Cldn9, Clec10a, Clec2d,
Clip1, Clpp, Clpx, Cltc, Cluh, Cmc4, Cmip, Cmklr2, Cnbp, Cnih2, Cnksr1, Cnksr2, Cnksr3, Cnnm4, Cnot10, Cnot11, Cnot2, Cnot6, Cnot8, Cnot9, Cnppd1, Cntn3, Coa8, Coasy, Cobll1,
Cog8, Col18a1, Col19a1, Col3a1, Colec11, Colec12, Commd6, Copg2, Coq8b, Coq9, Corin, Cort, Cox10, Cox15, Cox20, Cox5b, Cox6a1, Cox6b1, Cpeb1, Cpeb2, Cpne8, Cracdl, Creb3l4, Creb5, Creld1,
Creld2, Crem, Cript, Crlf2, Crocc2, Crtac1, Crtap, Cry1, Cry2, Csf2rb, Csnk1a1, Csnk1d, Csnk2b, Csrnp1, Csta1, Cstb, Cstf2t, Cstf3, Ctbp2, Ctc1, Ctcf, Ctdnep1, Ctnna3, Ctnnbl1, Ctsd,
Ctsz, Ctu1, Cuta, Cutc, Cwc15, Cwc22, Cxadr, Cxxc1, Cxxc5, Cyb561a3, Cyb5b, Cyb5d2, Cyb5rl, Cyld, Cyp20a1, Cyp2u1, CYP3A5, CYP4F2, CYP4F8, Cyp4x1, D630045J12Rik, Dact2, Dad1, Dand5, Dbndd1,
Dcaf13, Dcbld2, Dctn4, Dcun1d3, Ddit4, Ddx24, Ddx39a, Ddx42, Ddx50, Ddx55, Defa6, Dek, Derl2, Det1, Dffb, Dgka, Dgkh, Dhfr, Dhrs1, Dhtkd1, Dhx38, Dhx40, Diablo, Diaph1, Diaph2,
Dido1, Dip2a, Dipk2a, Dis3l, Dis3l2, Disc1, Dlec1, Dlgap3, Dlgap5, Dll3, Dll4, Dlx4, Dmac2l, Dmrta2, Dmtf1, Dmxl2, Dnaaf1, Dnaaf2, Dnaaf3, Dnaaf4, Dnaaf6, Dnah11, Dnah9, Dnajb11, Dnajb5,
Dnajc1, Dnajc13, Dnajc16, Dnajc2, Dnajc4, Dnajc7, Dnase1l1, Dnase2b, Dnlz, Dnmt3b, Dnpep, Doc2b, Dock10, Dock7, Dok4, Dok5, Donson, Dop1a, Dpep2, Dpep3, Dpf2, Dpm1, Dpp9, Dpy19l3, Dpysl5,
Drc4, Drc8, Drd1, Drd4, Dsc3, Dsn1, Dtna, Dtwd1, Dtx1, Duoxa2, Dusp10, Dusp12, Dusp4, Dusp7, Dxo, Dym, Dynll2, DYNLT1, DYNLT2, E2f2, E2f4, E2f5, Ear3, Ecpas, Ecsit,
Edaradd, Edem1, Eea1, Eef1a2, Eef1d, Eef2, Eeig2, Efemp1, Efhd2, Efl1, Efna1, Efna3, Efna5, Efnb2, Efr3b, Egfl6, Egflam, Egln2, Egr4, Ehd4, Eif1ax, Eif2b4, Eif3b, EIF3CL, Eif3e,
Eif3h, Eif3m, Eif4e, Eif4ebp2, Eif5a2, Eif5b, Eipr1, Elavl4, Elf2, Elmo2, Elmod2, Elof1, Emc8, Emid1, Emilin2, Emilin3, Eml4, Emp2, Enc1, Endov, Enox2, Enpp4, Entpd5, Entpd6, Entr1,
Eomes, Ep300, Epb41l1, Epb41l4a, Epb41l5, Epc2, Epha10, Epop, Eprs1, Epsti1, Epx, Erc2, Ercc2, Ereg, Ergic3, Eri1, Erich6, Erlec1, Erlin1, Ermard, Ern1, Esco1, Esf1, Esyt3, Etf1,
Etnk1, Etv2, Ewsr1, Exoc6b, Exoc8, Exosc4, Exosc5, Exosc6, Eya1, Ezh1, F2rl3, Trf, Fa2h, Faap20, Faap24, Fabp3, Fabp4, Fahd1, Faim, Fam114a2, Fam120a, Fam120b, Fam131b, Fam131c, Fam13b,
Fam161b, Fam168b, Fam177a, Fam216a, Fam217b, Fam222a, Fam228a, Fam32a, Fam43b, Fam53a, FAM72D, Fam76a, Fam76b, FAM86B1, Fam89a, FAM90A19, Fam98c, FAM9B, Far1, Farp2, Fasn, Fastkd1, Fastkd3, Fat2, Fat4,
Fbl, Fbll1, Fbn2, Fbrs, Fbrsl1, Fbxl12, Fbxl14, Fbxl15, Fbxl16, Fbxl17, Fbxl18, Fbxl19, Fbxl8, Fbxo10, Fbxo31, Fbxo41, Fbxw20, Fcgrt, Fem1b, Fem1c, Fermt1, Fez2, Fgf16, Fgf18, Fgf20,
Fhip2b, Fhod1, Fibin, Ficd, Fign, Fkbp11, Fkbp6, Fkbp9, Flii, Flt4, Flywch2, Fmnl2, Fndc1, Foxb1, Foxb2, Foxc1, Foxc2, Foxd4, Foxe3, Foxf2, Foxm1, Foxo1, Foxo3, Foxred1, Foxred2,
Fpgt, Frat1, FRG2C, Frmd8, Frrs1l, Fsip2, Fstl1, Fstl4, FTL, Ftsj3, Fxr2, Fyco1, Fzd10, Fzd4, Fzd5, G3bp1, Gabpb1, Gabre, Galc, Galk1, Galnt15, Galnt17, Galnt18, Galnt3, Galntl6,
Gapvd1, Gas1, Gas2l1, Gas6, Gatad2a, Gatd1, Gba2, Gbx2, Gcfc2, Gcn1, Gdf11, Gdnf, Gdpd1, Gdpd2, Gdpgp1, Gid4, Gin1, Gja4, Gjb2, Gjd3, Gkn1, Glb1l3, Glipr2, Glp1r, Glrx5,
Gls2, Glt8d1, Gltpd2, Glul, Glyat, Gm21992, Gmcl1, Gmeb1, Gmeb2, Gmfb, Gmnn, Gmppb, Gmpr, Gnpda2, Golga4, Golga7, Golim4, Gorasp1, Got1l1, Gp1ba, Gp1bb, Gpank1, Gpbp1, Gpbp1l1, Gphr,
Gpr135, Gpr142, Gpr143, Gpr157, Gpr173, Gpr3, Gpr4, Gpr45, Gpr50, Gpr63, Gpr83, Gprin1, Gps1, Gpx2, GRAPL, Greb1, Grid1, Grik3, Grk4, Grm4, Grsf1, Gsc, Gsg1l, Gsk3a, Gsk3b,
Gstm1, Gstp1, Gsx1, Gtf2a1, Gtf2f2, Gtf2h1, Gtf2i, GTF2IRD2B, Gtf3c6, Gtpbp10, Gucy1a2, Gucy1b1, Gzmb, H1f0, H2ac19, H2ac4, H2al3, H2bc13, H2bc4, Hacd4, Hapstr2, Harbi1, Haspin, Haus4, Haus8,
Hcn4, Hdhd2, Heca, Hectd1, Hemk2, Herc2, Herc6, Hes2, Hexim1, Hey1, Hgsnat, Hhip, Hic1, Hlcs, Hmces, Hmcn1, Hmcn2, Hmga2, Hmgb2, Hmgn5, Hmgxb3, Hmx3, Hnrnpa1, Hnrnpa2b1, Hnrnpll,
Homer2, Hook1, Hook2, Hook3, Hoxa3, Hoxb9, Hp1bp3, Hpdl, Hpgds, Hps5, Hras, Hsd3b1, Hsdl1, Hsf2bp, Hspa12a, Hspb2, Hspbap1, Hsph1, Htr2c, Htr5a, Htr7, Ica1, Idh3b, Ier2, Ier5,
Ier5l, Ifit1bl2, Ifna7, Ift172, Ift20, Ift25, Igdcc4, Igf2bp2, Igf2bp3, Igfbpl1, Ighmbp2, Igsf21, Igsf9, Igsf9b, Iho1, Ikzf5, Il11ra1, Il12rb2, Il17rc, Il34, Il4ra, Il6st, Ilkap, Ilrun, Inafm2,
Incenp, Inpp5e, Insm1, Ints1, Ip6k1, Ipmk, Ipo9, Iqcb1, Iqcf5, Iqsec3, Irak4, Irf2bp2, Irf6, Irs1, Isca1, Iscu, ISY1-RAB43, Itfg1, Itga2, Itga8, Itgad, Itgb3bp, Itih4, Ivns1abp, Jakmip3,
Jazf1, Jkamp, Jmy, Jpt2, Jun, Kank2, Kank4, Kansl1, Kansl1l, Kansl3, Kat7, Kazald1, Kbtbd13, Kbtbd2, Kbtbd3, Kbtbd4, Kcmf1, Kcnab2, Kcnd2, Kcnh1, Kcnh5, Kcnh8, Kcnj2, Kcnj4, Kcnk12,
Kcnn4, Kcnq4, Kcnv1, Kctd11, Kctd12, Kctd3, Kctd6, Kctd8, Kdm2a, Kdm4d, Kdm5a, Khdc4, Khdrbs1, Khdrbs3, Khsrp, KIAA0825, Kics2, Kif12, Kif13a, Kif14, Kif18a, Kif19a, Kif1a, Kif20a, Kif20b,
Kif3a, Kif7, Kifc1, Sco1, Klc3, Klf14, Klf15, Klf16, Klf3, Klf9, Klhdc8a, Klhl1, Klhl11, Klhl12, Klhl13, Klhl15, Klhl34, Klhl42, Klhl9, Klk1, Klrc1, Klrg2, Kmt2a, Kmt2c, Knop1,
Kpna2, Kpna6, Kremen1, Kremen2, Kri1, Krit1, Krt40, Krt5, KRT6C, Krt84, Krtap11-1, KRTAP13-3, Krtap26-1, Krtap4-1, KRTAP4-5, Krtap5-2, Krtcap3, Kxd1, L2hgdh, L3hypdh, Lactb, Lactb2, Lama4, Lamb1, Lamc3,
Lamp1, Lamtor1, Lamtor2, Lamtor5, Lancl1, Laptm4b, Large1, Larp4b, Lbx1, Lca5l, Lcmt2, Lcor, Ldb2, Ldhd, Ldlrad2, Ldlrap1, Lefty1, Lemd2, Leprot, Letm1, Letm2, Letmd1, Lgals12, Lgalsl, Lgr5,
Lhfpl7, Lhx1, Lias, Lin28a, Lin52, Lin7c, Lipg, Lmbr1, Lmbrd1, Lmbrd2, Lmo7, Lmx1a, Lmx1b, Lnx2, LOC102724560, LOC107987479, Lonp1, Lonp2, Lonrf1, Lonrf2, Loxhd1, Lpar1, Lpar5, Lpcat1, Lpin1,
Lrat, Lrig3, Lrit3, Lrp12, Lrp3, Lrrc10b, Lrrc23, Lrrc32, LRRC37A2, Lrrc4, Lrrc56, Lrrc8a, Lrrfip1, Lrriq1, Lrriq3, Lrrk1, Lrtm1, Lsm11, Lsm14b, Lsm3, Lta, Lurap1, Luzp1, Luzp2, Ly6g5b,
Ly6h, Lypd3, Lypla2, Lyrm9, Mab21l2, Mad2l1bp, Maea, Mafb, Mafk, Magea10, Mageb6-ps, Maged1, Majin, Mak16, Malt1, Maml3, Man1c1, Man2a2, Map1s, Map2k1, Map2k2, Map2k4, Map3k15, Map4k3, Map4k5,
Mapda, Mapk11, Mapk1ip1l, Mapk8, Mapk8ip1, Marchf11, Marchf3, Marchf6, Marco, Mark1, Mark4, Mars2, Marveld1, Mast3, Mat2a, Matcap1, Mau2, Mbd6, Mbnl3, Mboat1, Mbtps2, Mccc2, Mcidas, Mcm10, Mcm3,
Mcm7, Mcm8, Mcm9, Mcu, Mdfic2, Meaf6, Med13, Med14, Med21, Med26, Mef2b, Megf9, Memo1, Meox2, Mepce, Mesd, Metap1d, Metrn, Mettl15, Mettl25, Mettl25b, Mettl6, Mfap3, Mfap3l, Mfge8,
Mfhas1, Mfng, Mgrn1, Mia3, Mib1, Mib2, Micall2, MICOS10-NBL1, Mideas, Miip, Mindy3, Mis12, Mis18a, Mixl1, Mkks, Mlxipl, Mlycd, Mmab, Mmadhc, Mmp11, MMP23B, Mnmip1, Mnt, Mob2, Mob4,
Mocs3, Mogat2, MOGAT3, MORC2, Morf4l1, Mpc2, Pfn2, Mphosph9, Mplkip, Mpp2, Mpst, Mpz, Mrap, Mrgprx1, Mrm1, Mrm2, Mrpl17, Mrpl21, Mrpl30, Mrpl32, Mrpl37, Mrpl40, Mrpl41, Mrpl43, Mrpl46,
Mrpl57, Mrps10, Mrps11, Mrps18b, Mrps21, Mrps22, Mrps23, Mrps27, Mrps33, Mrps34, Mrps35, Mrs2, Msantd5, Msh3, Msh4, Msh5, Msi1, Msl3, Msx2, Mta3, Mtcl2, Mtcl3, Mtdh, Mterf3, Mtfr1l,
Mthfr, Mtres1, Mtrfr, Mtrr, Mtss1, Mvb12b, Myadml2, Mycbp2, Mycbpap, Mycn, Myh9, Myl12a, Myo15a, Myo1b, Nmi, Myom1, MZT2B, Naa40, Naa60, Naaladl2, Nab1, Nab2, Naca, Naf1, Nalcn,
Nalf2, Nanos1, Nap1l1, Napb, Nasp, Naxd, Ncapg, Nck1, Nckap1l, Ncln, Ncor1, Ncor2, Ndst1, Ndufa13, Ndufa2, Ndufa5, Ndufa6, Ndufab1, Ndufaf7, Ndufb5, Ndufs3, Ndufs5, Ndufv2, Neil2, Nek11,
Nek9, Nelfa, Nelfcd, Neu2, Neurl1a, Neurl2, Nf2, Nfatc1, Nfatc2, Nfix, Nfkb1, Nfkbil1, Nfrkb, Nfx1, Nhlrc1, Nim1k, Nin, Nip7, Nipa1, Nipal4, Nipsnap3a, Nkain1, Nkapl, Nkd1, Nkpd1,
Nkx2-2, Nkx2-4, Nkx2-9, NLGN4Y, Nlk, Nln, NLRP2B, Nlrp4e, Nme2, Nmnat2, Nmur2, Nol12, Myc, Nol4l, Nol9, Nolc1, NOMO3, Nop14, Nop53, Nop56, Nop9, Npnt, Nprl2, Nptn, Nptx2,
Nptxr, Npw, Npy, Nr2f1, Nr4a1, Nr4a2, Nras, Nrbf2, Nrcam, Nrdc, Nrip1, Nsd1, Nsdhl, Nsg1, Nsrp1, Ntaq1, Ntng2, Ntsr1, Nubp2, Nucb1, Nudc, Nudcd3, Nudt11, Nudt16, Nudt18,
Nudt19, Nudt3, Nudt4, Nudt5, Nufip1, Nup37, Nup58, Nwd1, Nxf2, Nxph4, Oas1b, Oaz1, Obi1, Obp2b, Ofd1, Ogfod1, Olfml2a, Ophn1, Oplah, Or10a3, Id3, OR2A1, Or2ag2, OR2T5, OR2T7,
Or4c15, Or4d1, Or4k15, OR4X2, Or56b2, Or5b3, OR5P2, OR7E24, OR8G5, Orc3, Orc5, Orm2, Osbp, Osbpl3, Osbpl6, Osbpl9, Oscp1, Osr2, Otub1, Otud1, Otud4, Otud5, Otud6b, Ovca2, Ovol3,
Oxct2a, Oxld1, Oxsr1, P2ry2, P3h2, P3h4, P4ha1, P4hb, Pacsin1, Padi4, Pafah1b2, Pafah1b3, Pald1, Pals2, Pam16, Pank1, Panx1, Panx2, Paqr4, Paqr9, Pard3, Parg, Parpbp, Patl1, Pax7,
Pbld1, Pcdh8, Pcdhb13, Pcdhb4, Pcdhb5, Pcgf1, Pcgf2, Pcgf5, Pcgf6, Pcnt, Pcsk9, Pcyt1a, Pdap1, Pdcd2, Pdcl, Pde1a, Pde1c, Pde3b, Pde5a, Pde8a, Pdf, Pdgfb, Pdlim1, Pdlim4, Pdlim7,
Pdp2, Pds5a, Pdss1, Pdxk, Pdzd8, Pdzrn4, Pea15a, Peds1, Pelp1, Per2, Per3, Pex13, Pex5l, Pex6, Pfdn5, Pfkfb1, Pfkfb3, Pgam5, Pgap4, Pgcka1, Pigf, Phb2, Phf11, Phf13, Phip,
Phkb, Phldb1, Phospho1, Phpt1, Phtf2, Pi4k2a, Pi4kb, Piezo1, Piezo2, Piga, Pigl, Pigm, Pigo, Pigp, Pigu, Pik3r3, Pip4k2a, Pip4k2b, Pip4k2c, Pip4p1, Pip5k1b, Pip5k1c, Pisd, Pithd1, Pitpnb,
Pkdrej, Pkia, Pkn2, Pknox2, Pkp1, Pkp4, Pla2g2c, Pla2g6, Plagl1, Plcb4, Plcd1, Plce1, Plcl2, Pld4, Plek2, Plekha3, Plekha7, Plekhf2, Plin4, Plp2, Plpp3, Plpp6, Plppr4, Pltp, Plxdc1,
Plxna4, Plxnb2, Pmepa1, Pmpca, Pnkd, Pnoc, Poglut1, Pola2, Pold4, Poldip3, Pole, Polg2, Polh, Polm, Polr1a, Polr1d, Polr2a, Polr2d, Polr2i, POLR2J3, Polr2k, Polr3a, Polr3f, Pomc, Pomk,
Pomt2, Pop5, POTEF, Potefam1, Pou4f2, Ppargc1b, Ppcs, Ppfia3, Ppil3, Ppip5k2, Ppl, Ppm1g, Ppm1m, Ppp1r10, Ppp1r12a, Ppp1r12c, Ppp1r15b, Ppp1r27, PPP1R2B, Ppp1r35, Ppp1r3d, Ppp2ca, Ppp2r2c, Ppp2r3c, Ppp2r5c,
Ppp2r5e, Ppp3ca, Ppp3cc, Ppp4r3a, Ppt2, Ppy, Prag1, PRAMEF7, Prdm4, Prdx5, Preb, Prelid2, Prkacb, Prkca, Prkce, Prkci, Pkd1, Prkdc, Prkx, Prl, Prmt6, Prnp, Prob1, Proc, Prok2,
Prpf40a, PRR23B, Prrc2a, Prrg4, Prss2, Prxl2c, Psma2, Psma7, Psmc2, Psmc5, Psme3, Psmg2, Pspc1, Ptbp3, Ptcd2, Pth1r, Ptma, Ptp4a1, Ptpdc1, Ptpmt1, Ptpn2, Ptpn23, Ptpn7, Ptprcap, Ptprd,
Ptprg, Ptprm, Ptprt, Ptpru, Ptrh1, Puf60, Pura, Purb, Pus1, Pus7, PWWP4, Pxdn, Pxmp2, Pycr1, Qki, Qpctl, Qsox1, Qtman, R3hcc1l, Rab10, Rab11a, Rab11fip2, Rab14, Rab15, Rab20,
Rab24, Rab28, Rab2b, Rab33b, Rab34, Rab43, Rab5a, Rab7, Racgap1, Rad23b, Rad54l2, Rai1, Ramac, Ranbp9, Rap2a, Rapgef6, Rars2, Rasd1, Rasgrf2, Rassf3, Rassf7, Rb1, RBAK-RBAKDN, Rbbp7, Rbm20,
Rbm22, Rbm38, Rbm45, Rbm46, Rbm4b, Rbmx, Rbmxl1, RBMY1D, Rbpms, Rbx1, Rcan3, Rcbtb1, Rccd1, Rchy1, Rcor1, Rdh16, REG1A, Relb, Relt, Reps1, Rerg, Retreg2, Rfesd, Rfng, Rfx4,
Rfxank, Rgcc, Rgl2, Rgs4, Rgs7bp, Rgs9bp, Rhbdd1, Rhbdd3, Rheb, Rhno1, Rhoq, Rhou, Ric1, Rassf4, Ripk2, Ripply3, Rlf, Rmdn3, Rmnd5a, RNASE7, Rnaseh1, Rnaseh2a, Rnasek, Rnf115, Rnf139,
Rnf144a, Rnf146, Rnf152, Rnf170, Rnf2, Rnf214, Rnf228, Rnf26, Rnf32, Rnf34, Rnf40, Rnf7, Rnft2, Rnpc3, Rnpep, Rora, Rp1l1, Rpa3, Rpgr, Rpl22l1, Rpl29, Rpl34, Rpl35, Rpl39, Rprd1a,
Rps13, Rps15a, Rps17, Rps21, Rps23, Rps6ka2, Rps8, Rpsa, Rrad, Rragc, Rras2, Rrp1b, Rrp7a, Rrp8, Rsl1d1, RSPH3, Rsph4a, Rspo4, Rsrp1, Rtf2, Rtl5, Rtl8c, Rtn1, Rtn4rl1, Rubcn,
Rufy2, Rufy4, Rundc3b, Runx1t1, Rusf1, Rwdd2b, Rwdd4a, Ryk, S100a9, S100pbp, Saal1, Sae1, Sall3, Sar1a, Sarm1, Sart3, Saxo1, Saxo2, Scaf8, Scand1, Sccpdh, SCGB1D1, Scn11a, Sde2, Sdf4,
Sdhaf2, Sdk1, Sdr39u1, Sec14l1, Sec22a, Sec22b, Sec24c, Sec61g, Secisbp2l, Sema4d, Septin10, Sergef, SERHL2, Serinc3, Serinc5, Serp2, SERPINA3, SERPINB3, Serpinf1, Serping1, Sertad3, Sesn2, Setd1b, Sf3b1, Sf3b6,
Sfmbt2, Sfr1, Sft2d1, Sfxn5, Sgk3, Sgsm3, Sgtb, Sh2b3, Sh2d1b1, Sh3bgrl, Sh3bgrl3, Sh3bp1, Sh3gl1, Shfl, Shisa2, Shisa3, Shisa6, Shroom2, SIAH1, Siah2, Sidt2, Sigirr, Siglec15, Siglece, Sik2,
Sik3, Sike1, Sipa1l2, Sirpb1a, Six2, Ska2, Ska3, Ski, Skil, Slc10a7, Slc12a2, Slc12a8, Slc15a4, Slc16a13, Slc16a7, Slc17a7, Slc18a3, Slc19a1, Dda1, Slc20a2, Slc22a16, Slc22a5, Slc23a1, Slc24a3, Slc25a1,
Slc25a12, Slc25a21, Slc25a28, Slc25a32, Slc25a33, Slc25a4, Slc26a8, Slc28a2, Slc2a13, Slc30a1, Slc35a1, Slc35b2, Slc35c1, Slc35e1, Slc35e3, Slc35e4, Slc35f6, Slc35g2, Slc38a1, Slc38a10, Slc39a11, Slc41a3, Slc47a1, Slc48a1, Slc60a1,
SLC60A2, Slc61a1, Slc67a1, Slc67a2, Slc6a11, Slc6a4, Slc71a2, Slc72a1, Slc7a7, Slc9a3, Slc9a5, Slc9a8, Slc9b2, Slf1, SLFN11, SLFN12L, Slit3, Slitrk2, Slk, Slpi, Sltm, Smad1, Smad3, Smad4, Smap1,
Smarca5, Smg1, Smim1, Smim12, Smim19, Smim38, Smim44, Smim8, Smndc1, Smtn, Smyd2, Smyd4, Snai1, Sncb, Sntb2, Snu13, Snx11, Snx13, Snx18, Snx21, Soat1, Soat2, Socs2, Socs4, Socs5,
Sohlh1, Sort1, Sos1, Sowahc, Sowahd, Sox3, Sox30, Spaca4, Spag16, Spag17, Spag9, Spata25, SPATA31F1, Spcs1, Spcs3, SPDYE21, Spg21, Spidr, Spint1, Spint2, Spire1, Spmap2l, Spns1, Spns2, Spop,
Sppl2a, Spring1, Sprtn, Spryd4, Sptlc2, Spty2d1, Srgap1, Srgap2, Srms, Srpk1, Srrm1, Srrt, Srsf3, Ss18l1, Ssbp4, Ssh1, Ssh2, SSX4B, St13, St14, St3gal3, St6galnac5, Stard6, Steap2, Stil,
Stk10, Stk17b, Stk32b, Stk38, Stk39, Stpg4, Stradb, Strbp, Strip1, Strn3, Stx11, Stx16, Stx17, Stx7, Stxbp1, Stxbp5l, Sufu, Sugp1, Sugt1, SULT1A4, Sumo2, Supt16, Surf6, Susd1, Svil,
Syce3, Sycp2, Sycp2l, Sycp3, Syf2, Syk, Syn2, Syngap1, Synpo2, Syt10, Syt12, Syt4, Sytl3, T, Tab3, Tac4, Tacc1, Tacr1, Taf11, Taf12, Taf1a, Taf3, Taf4b, Taf5l, Taf7,
Taf7l, Taf9, Tafa1, Tagap, Taldo1, Tapbp, Tardbp, TAS2R10, TAS2R14, Tasp1, Tatdn2, Tatdn3, Tax1bp1, Tbc1d17, Tbc1d22a, Tbc1d30, Tbcb, Tbcc, Tbccd1, Tbpl1, Tbrg4, Tbx18, Tceanc2, Tcf12, Tcirg1,
TCP10L, Tcp11l2, Tdp2, Tdrd5, Tdrd6, Tead4, Tecpr1, Tektl1, Telo2, Tenm3, Polk, Terb1, Terf1, Tet2, Tex10, Tex11, Tex19.1, Tex264, Tex30, Tfam, Tfip11, Tgds, Thada, Thbd, Thbs3,
Thrap3, Thsd7a, Tie1, Tigd5, Timm13, Timm21, TIMM23B, Timm50, Timp1, Timp3, Tinagl1, Tjp1, Tlcd2, Tlcd5, Tle6, Tll1, Tln1, Tlnrd1, Tm4sf5, Tm7sf3, Tmed10, Tmem106c, Tmem107, Tmem11, Tmem125,
Tmem127, Tmem131l, Tmem132a, Tmem134, Tmem135, Tmem138, Tmem140, Tmem147, Tmem158, Tmem164, Tmem170b, Tmem178, Tmem200a, Tmem205, Tmem231, Tmem243, Tmem268, Tmem271rt, Tmem39b, Tmem44, Tmem50b, Tmem60, Tmem64, Tmem67, Tmem89,
Tmod2, Tmpo, Tmprss2, Tmprss3, Tmt1a, Tmtc3, Tnf, Tnfaip1, Tnik, Tnks, Tnnc1, Tnp1, Tnrc6b, Tob1, Togaram2, Tomm34, Tomt, Top3b, Topaz1, Tor4a, Tox3, Tox4, Tpgs2, Tpst2, Tra2a,
Tradd, Traf6, Trak2, Trappc11, Trappc6a, Trhde, Trib1, Trib3, Trim3, Trim37, Trim39, Trim43b, Trim5, Trim67, Trim68, Trim8, Trim9, Triobp, Trip11, Trip13, Trmt112, Trmt44, Trmt6, Trnp1, Troap,
Trp53rkb, Trpc3, Trpc4ap, Trps1, Tshr, Tshz3, Tsnax, Tspan12, Tspan32, Tspear, Tssc4, Tssk6, Tstd1, Ttbk2, Ttc17, Ttc21a, Ttf2, Ttll9, Tuba4a, Tuba8, Tubal3, Tubgcp3, Tuft1, Tusc2, Tut4,
Tut7, Txn2, Txndc9, Txnl4a, Txnl4b, Tysnd1, Tyw5, Ubac2, Ubap2, Ubb, Ube2j2, Ube2m, Ube2o, Ube2q1, Ube2ql1, Ube2s, Ube2v1, Ube2w, Ube4b, Ubiad1, Ublcp1, Ubr1, Ubr2, Uchl5, Ucn,
Ucp1, Uggt2, Ugt1a7c, Ugt8a, Uhmk1, Uhrf2, Umad1, Unc119, Unc119b, Unc13a, Unc13d, Unc5b, Unc79, Upf1, Uqcc1, Urb1, Urb2, Urm1, Usp20, Usp28, Usp33, Usp36, Usp38, Usp48, Usp49,
Usp54, Usp8, Ust, Utp11, UTP14C, Vapa, Vars2, Vash2, Vasp, Vav3, Vdac2, Vezf1, Vgll4, Vma22, VN1R5, Vopp1, Vpreb1a, Vps18, Vps35, Vps37b, Vps37c, Vps4b, Vps72, Vps8, Vrk1,
Vrtn, Vsig10l, Vsx1, Vta1, Vwa5b1, Vwce, Wasl, Wbp1l, Wdcp, Wdhd1, Wdr45b, Wdr55, Wdr90, Wipf1, Wnk2, Wnt5b, Wwc2, Xpc, Xpnpep3, Xpo5, Xpo7, Xpot, Xrcc4, Yars1, Ybx1,
Yjefn3, Yju2b, Yme1l1, Ypel2, Ythdc1, Ythdf2, Ywhae, Zbtb18, Zbtb2, Zbtb21, Zbtb22, Zbtb35, Zbtb37, Zbtb40, Zbtb46, Zbtb48, Zc3h10, Zc3h12a, Zc3h12c, Zc3h7a, Zc3hav1, Zcchc12, Zcchc2, Zcchc3, Zcwpw1,
Zdhhc12, Zdhhc18, Zdhhc22, Zdhhc4, Zfand2a, Zfand6, Zfp106, Zfp142, Zfp354c, Zfp367, Zfp36l2, Zfp382, Zfp407, Zfp445, Zfp451, Zfp467, Zfp512b, Zfp618, Zfp629, Zfp664, Zfp667, Zfp668, Zfp704, Zfp746, Zfp786,
Zfp830, Zfp865, Zfyve9, Zkscan8, Zmat3, Zmpste24, Zmynd12, ZNF23, ZNF233, ZNF274, ZNF34, ZNF362, ZNF397, ZNF420, ZNF429, ZNF44, ZNF483, ZNF646, ZNF713, ZNF724, ZNF780A, Znf83, ZNF845, ZNF850, ZNF853,
ZNF878, Znfx1, Zpr1, Zscan18, Zscan2, Zw10, Zyg11a, Zzef1
